Organism: Caenorhabditis elegans
Source: WormBase phenotype annotations

Genes whose perturbation gives this phenotype (3):
- dcn-1: (RNAi) WBPaper00026631
- csn-5 (COP9 signalosome complex subunit 5): (RNAi) WBPaper00005914
- rbx-1 (RING-box protein 1): (RNAi) WBPaper00005914

Phenotype: protein neddylation variant
Any variation in the conjugation of the ubiquitin-like protein Nedd8 to another protein compared to control.
Identifier: WBPhenotype:0001874
Parent terms: is a protein modification variant
